histone H3K27me2/H3K27me3 demethylase activity
Canis lupus familiaris, Gene Ontology annotations

Catalysis of the removal of a methyl group from a tri- or a dimethyl-lysine residue at position 27 of the histone H3 protein. This is a dioxygenase reaction that is dependent on Fe(II) and 2-oxoglutarate.

Identifier: GO:0071558
Synonyms: histone H3-tri/di-methyl-lysine-27 demethylase activity
Parent terms: is a 2-oxoglutarate-dependent dioxygenase activity; is a histone H3 demethylase activity
Aspect: molecular function
Evidence codes: IBA biological aspect of ancestor; IEA electronic annotation

Genes annotated directly (4):
- KDM6A (lysine demethylase 6A): enables, IEA; IBA
- KDM6B (lysine demethylase 6B): enables, IEA; IBA
- UTY (tetratricopeptide repeat protein): enables, IEA; IBA
- KDM7A (lysine demethylase 7A): enables, IEA
